Phenotype: Cupped ear
Species: Homo sapiens
Database: Human Phenotype Ontology gene annotations
Description: Laterally protruding ear that lacks antihelical folding (including absence of inferior and superior crura).
Identifier: HP:0000378
Synonyms: Cup-shaped ears; Simple, cup-shaped ears
Parent terms: is a Abnormal pinna morphology

Genes with this phenotype in their diseases (79):
- KCTD1 (potassium channel tetramerization domain containing 1): scalp-ear-nipple syndrome (OMIM:181270)
- ADNP (activity dependent neuroprotector homeobox): ADNP-related multiple congenital anomalies - intellectual disability - autism spectrum disorder (OMIM:615873, 1/10)
- CSNK2A1 (casein kinase 2 alpha 1): Okur-Chung neurodevelopmental syndrome (OMIM:617062, 1/5)
- ZEB2 (zinc finger E-box binding homeobox 2): Mowat-Wilson syndrome (OMIM:235730)
- CHD5 (chromodomain helicase DNA binding protein 5): parenti-mignot neurodevelopmental syndrome (OMIM:619873, 1/16)
- DHODH (dihydroorotate dehydrogenase (quinone)): postaxial acrofacial dysostosis (OMIM:263750); Postaxial acrofacial dysostosis (ORPHA:246, very frequent)
- KDM6A (lysine demethylase 6A): Kabuki syndrome 2 (OMIM:300867, occasional); Kabuki syndrome 1 (OMIM:147920, 1/3)
- SMS (spermine synthase): X-linked intellectual disability, Snyder type (ORPHA:3063, very rare)
- SCNM1 (sodium channel modifier 1): orofaciodigital syndrome 19 (OMIM:620107, 1/4)
- PQBP1 (polyglutamine binding protein 1): X-linked intellectual disability, Porteous type (ORPHA:93945, frequent); Hamel cerebro-palato-cardiac syndrome (ORPHA:93946, very frequent); X-linked intellectual disability, Golabi-Ito-Hall type (ORPHA:93947, very frequent); 1 more
- CHD4 (chromodomain helicase DNA binding protein 4): Sifrim-Hitz-Weiss syndrome (OMIM:617159)
- TWIST1 (twist family bHLH transcription factor 1): Sweeney-Cox syndrome (OMIM:617746, 1/2)
- DDX11 (DEAD/H-box helicase 11): Warsaw breakage syndrome (OMIM:613398, 1/1)
- SEPHS1 (selenophosphate synthetase 1): Ververi-Brady syndrome 2 (OMIM:621325, 3/5)
- DHCR24 (24-dehydrocholesterol reductase): desmosterolosis (OMIM:602398, 1/2)
- PIGN (phosphatidylinositol glycan anchor biosynthesis class N): multiple congenital anomalies-hypotonia-seizures syndrome 1 (OMIM:614080)
- BRWD3 (bromodomain and WD repeat domain containing 3): intellectual developmental disorder, X-linked 93 (OMIM:300659, 2/10)
- POU3F3 (POU class 3 homeobox 3): snijders blok-fisher syndrome (OMIM:618604, 7/19)
- MED12 (mediator complex subunit 12): FG syndrome type 1 (ORPHA:93932, frequent)
- KMT2D (lysine methyltransferase 2D): Kabuki syndrome 1 (OMIM:147920, 1/3)
- FIG4 (FIG4 phosphoinositide 5-phosphatase): Yunis-Varon syndrome (OMIM:216340, 1/2)
- DACT1 (dishevelled binding antagonist of beta catenin 1): Townes-Brocks syndrome 2 (OMIM:617466, 2/5)
- FRAS1 (Fraser extracellular matrix complex subunit 1): Fraser syndrome 1 (OMIM:219000)
- EIF5A (eukaryotic translation initiation factor 5A): Faundes-Banka syndrome (OMIM:619376, 1/7)
- SIX1 (SIX homeobox 1): branchiootorenal syndrome 1 (OMIM:113650, 6/15)
- RIPK4 (receptor interacting serine/threonine kinase 4): Bartsocas-Papas syndrome 1 (OMIM:263650, occasional)
- IGBP1 (immunoglobulin binding protein 1): corpus callosum, agenesis of, with impaired intellectual development, ocular coloboma, and micrognathia (OMIM:300472, 2/2); Corpus callosum agenesis-intellectual disability-coloboma-micrognathia syndrome (ORPHA:52055, very frequent)
- IPO8 (importin 8): VISS syndrome (OMIM:619472, 1/9)
- MED16 (mediator complex subunit 16): Guillouet-Gordon syndrome (OMIM:621220, 1/20)
- SPTBN1 (spectrin beta, non-erythrocytic 1): developmental delay, impaired speech, and behavioral abnormalities (OMIM:619475, 1/29)
- SUPT16H (SPT16 homolog, facilitates chromatin remodeling subunit): neurodevelopmental disorder with dysmorphic facies and thin corpus callosum (OMIM:619480, 1/5)
- FOXL2 (forkhead box L2): blepharophimosis, ptosis, and epicanthus inversus syndrome (OMIM:110100)
- FGFR2 (fibroblast growth factor receptor 2): LADD syndrome 1 (OMIM:149730, 4/4); Lacrimoauriculodentodigital syndrome (ORPHA:2363, occasional)
- WLS (Wnt ligand secretion mediator): Zaki syndrome (OMIM:619648, 8/8)
- BCL11A (BCL11 transcription factor A): Dias-Logan syndrome (OMIM:617101)
- PIGW (phosphatidylinositol glycan anchor biosynthesis class W): Hyperphosphatasia-intellectual disability syndrome (ORPHA:247262, occasional)
- ZMYM3 (zinc finger MYM-type containing 3): intellectual developmental disorder, X-linked 112 (OMIM:301111, 3/3)
- AFF4 (ALF transcription elongation factor 4): Cognitive impairment-coarse facies-heart defects-obesity-pulmonary involvement-short stature-skeletal dysplasia syndrome (ORPHA:444077, occasional)
- PIGV (phosphatidylinositol glycan anchor biosynthesis class V): Hyperphosphatasia-intellectual disability syndrome (ORPHA:247262, occasional)
- LRRC8C (leucine rich repeat containing 8 VRAC subunit C): telangiectasia, impaired intellectual development, microcephaly, metaphyseal dysplasia, eye abnormalities, and short stature (OMIM:621056, 1/2)
- ZNF292 (zinc finger protein 292): intellectual developmental disorder, autosomal dominant 64 (OMIM:619188, 1/15)
- CTCF (CCCTC-binding factor): CTCF-related neurodevelopmental disorder (ORPHA:363611, occasional); CTCF-related neurodevelopmental disorder (OMIM:615502, 2/46)
- PIGY (phosphatidylinositol glycan anchor biosynthesis class Y): Hyperphosphatasia-intellectual disability syndrome (ORPHA:247262, occasional)
- ZFX (zinc finger protein X-linked): intellectual developmental disorder, X-linked, syndromic 37 (OMIM:301118, 1/18)
- PRR12 (proline rich 12): neuroocular syndrome 1 (OMIM:619539, 1/3)
- ECE1 (endothelin converting enzyme 1): Hirschsprung disease, cardiac defects, and autonomic dysfunction (OMIM:613870, 1/1)
- CHD7 (chromodomain helicase DNA binding protein 7): CHARGE syndrome (OMIM:214800)
- PLXNA1 (plexin A1): Dworschak-Punetha neurodevelopmental syndrome (OMIM:619955, 1/7)
- UBAP2L (ubiquitin associated protein 2 like): neurodevelopmental disorder with impaired language, behavioral abnormalities, and dysmorphic facies (OMIM:620494, 2/2)
- SIN3A (SIN3 transcription regulator family member A): chromosome 15q24 deletion syndrome (OMIM:613406)
- HUWE1 (HECT, UBA and WWE domain containing E3 ubiquitin protein ligase 1): intellectual developmental disorder, X-linked, syndromic, Turner type (OMIM:309590)
- GNAI3 (G protein subunit alpha i3): auriculocondylar syndrome 1 (OMIM:602483)
- FEM1B (fem-1 homolog B): neurodevelopmental disorder with behavioral, ear, and skeletal abnormalities (OMIM:621263, 1/5)
- FGF10 (fibroblast growth factor 10): lacrimoauriculodentodigital syndrome 3 (OMIM:620193, 4/7); Lacrimoauriculodentodigital syndrome (ORPHA:2363, occasional)
- ODC1 (ornithine decarboxylase 1): neurodevelopmental disorder with alopecia and brain abnormalities (OMIM:619075, 1/1)
- PAX1 (paired box 1): otofaciocervical syndrome 2 (OMIM:615560, 4/4)
- PIEZO1 (piezo type mechanosensitive ion channel component 1 (Er blood group)): lymphatic malformation 6 (OMIM:616843)
- TCF4 (transcription factor 4): Pitt-Hopkins syndrome (OMIM:610954)
- HYAL2 (hyaluronidase 2): Muggenthaler-Chowdhury-Chioza syndrome (OMIM:621063, 3/11)
- SF3B4 (splicing factor 3b subunit 4): Nager acrofacial dysostosis (OMIM:154400, 3/13)
- PGAP3 (post-GPI attachment to proteins phospholipase 3): Hyperphosphatasia-intellectual disability syndrome (ORPHA:247262, occasional)
- AHDC1 (AT-hook DNA binding motif containing 1): AHDC1-related intellectual disability - obstructive sleep apnea - mild dysmorphism syndrome (OMIM:615829, 2/11)
- RNU4-2 (RNA, U4 small nuclear 2): neurodevelopmental disorder with hypotonia, brain anomalies, distinctive facies, and absent language (OMIM:620851, 3/49)
- DNAJC21 (DnaJ heat shock protein family (Hsp40) member C21): bone marrow failure syndrome 3 (OMIM:617052, 1/4)
- SPOUT1 (SPOUT domain containing methyltransferase 1): neurodevelopmental disorder with poor growth, seizures, and brain abnormalities (OMIM:621154, 2/2)
- ASXL2 (ASXL transcriptional regulator 2): Shashi-Pena syndrome (OMIM:617190, 1/6)
- EYA1 (EYA transcriptional coactivator and phosphatase 1): branchiootorenal syndrome 1 (OMIM:113650, 6/15); branchiootic syndrome 1 (OMIM:602588); Otofaciocervical Syndrome 1 (OMIM:166780, 1/1)
- FBXW11 (F-box and WD repeat domain containing 11): neurodevelopmental, jaw, eye, and digital syndrome (OMIM:618914, 1/7)
- FGFR3 (fibroblast growth factor receptor 3): lacrimoauriculodentodigital syndrome 2 (OMIM:620192, 5/5); Lacrimoauriculodentodigital syndrome (ORPHA:2363, occasional)
- PGAP2 (post-GPI attachment to proteins 2): Hyperphosphatasia-intellectual disability syndrome (ORPHA:247262, occasional)
- ERI1 (exoribonuclease 1): Hoxha-Aliu syndrome (OMIM:620662, 1/3)
- PIGO (phosphatidylinositol glycan anchor biosynthesis class O): Hyperphosphatasia-intellectual disability syndrome (ORPHA:247262, occasional)
- QRICH1 (glutamine rich 1): Ververi-Brady syndrome 1 (OMIM:617982, 1/3)
- BCOR (BCL6 corepressor): microphthalmia, syndromic 2 (OMIM:300166, 1/11)
- MBD5 (methyl-CpG binding domain protein 5): intellectual developmental disorder, autosomal dominant 1 (OMIM:156200)
- EDNRA (endothelin receptor type A): mandibulofacial dysostosis with alopecia (OMIM:616367, 3/4)
- TBX2 (T-box transcription factor 2): vertebral anomalies and variable endocrine and T-cell dysfunction (OMIM:618223, 3/4)
- PIGL (phosphatidylinositol glycan anchor biosynthesis class L): Hyperphosphatasia-intellectual disability syndrome (ORPHA:247262, occasional)
- ZNF462 (zinc finger protein 462): Weiss-Kruszka syndrome (OMIM:618619, 1/24)
